Organism: Homo sapiens
Source: Enrichr library Virus-Host PPI P-HIPSTer 2020
Set type: human proteins that interact, or are predicted to interact, with a virus or viral protein
Resource: http://phipster.org/

Genes (108):
DAAM1 NDUFA9 CCNP VCPIP1 NFKB1 CCNA2 FYN CDK5R2 SUMO2 CCNY EP300 ACTB APP FGFR2 TGFBR1 STK3 YWHAQ JAK2 TGFBR2 CCNB1 PRKAA1 NTRK1 CCNG1 GSK3B ITGA4
ABL1 NOTCH1 NPM1 ALK UBD HSP90AA1 PDE4D RIPK2 VCAM1 EEF1A1 AKT1 BRCA1 RAF1 ATM MSN ARHGEF11 ITK STK25 EZR TEC PRKCB PHKG2 CCND3 DIAPH1 YWHAB
ACTG1 PRKCA FMNL1 CDK4 CCND1 PRKACA IGF1R MAP3K7 UBC VCP ENAH CCNC EGFR YWHAE AURKA JAK3 CDK7 ERBB2 CDK2 CSNK1E CCNE1 ELAVL1 GRB2 FASLG FN1
STAT3 STAT1 BRAF CHEK1 ESR1 ILK PRKAB1 VARS1 EVL YWHAZ CSNK2A1 SRC YWHAH WASF1 LYN ACTA1 PFAS RAD23B CDK5R1 TYK2 SFN YWHAG BAG3 TAP2 BMX
SRPK2 CCNI MAPK3 TRIB3 ACVR1 INSR STK4 EPHB2

Gene set: Banna virus strain JKT-6423 Vp7
